DisGeNET Gene-Disease Associations
Organism: Homo sapiens
Source: Harmonizome
Gene-disease associations sourced from curated repositories, GWAS catalogues, animal models and the scientific literature

## Glanzmann Thrombasthenia
Genes: ITGA2B, ITGB3

## Hypermethioninemia Due To Adenosine Kinase Deficiency
Genes: ADK

## Sarcoid Myopathy
Genes: AOC2, AOC3, IL1B

## Epidermal Nevus With Urothelial Cancer, Somatic
Genes: HRAS

## Thyrotropin-Releasing Hormone Deficiency
Genes: TRH

## Deficiency Of Factor V [Labile]
Genes: COX8A, LMAN1, MCFD2

## Staphylococcal Sepsis
Genes: CXCL8, IL10, TLR4, TNFRSF1A

## Metastatic Esophageal Carcinoma
Genes: ERBB2

## Anal Abscess
Genes: IFNG, IL4

## Perforation Of Colon
Genes: COL3A1, CTLA4, KRT20, MS4A1, SDC1, TNFRSF8

## Cutaneous Anthrax
An anthrax disease that results_in infection located_in skin, has_material_basis_in Bacillus anthracis, which is transmitted_by contact with infected animals or animal products. The infection has_symptom skin lesion that eventually forms an ulcer with a black center. (Human Disease Ontology, DOID_7426)
Genes: CAT, MARCHF6, PON1

## Secondary Chondrosarcoma
Genes: EXT1

## Pagetoid Reticulosis
Genes: DUSP22, IRF4, TNFRSF8

## Osteolysis Involving Bones Of The Feet
Genes: DDR2, MMP14

## Mirror Movements
Genes: DNAL4, NTN1, RAD51, SUN2

## Pangastrointestinal System Dysfunction
Genes: BTBD8, CRP, IL10, SST, TAPBP

## Radiation-Related Sarcoma
Genes: SMUG1

## Fungal Peritonitis
Genes: ALB

## Cytolytic Hepatitis
Genes: TSPO

## Childhood Fibrillary Astrocytoma
Genes: BAX, BCL2, BRAF, KDR, TP53

## Myoclonus
Very brief, involuntary random muscular contractions occurring at rest, in response to sensory stimuli, or accompanying voluntary movements. (Human Phenotype Ontology, HP_0001336)
Genes: GOSR2, KIF5A, NOL3

## Severe Dehydration
Genes: GUCA2B, GUCY2C, PRSS57

## Sleep-Related Respiratory Failure
Genes: ASCL1, PHOX2B, TLX3

## Oculodentodigital Dysplasia
NT MGI. (Human Disease Ontology, DOID_0060291)
Genes: GJA1

## Hypopigmented Scar
Genes: APCDD1, POMC

## Neonatal Thyrotoxicosis
Genes: TSHR

## Encephalitis Caused By Tick-Borne Encephalitis Virus
Genes: CCR5, CXCL10, CXCL11, CXCL9, CXCR3

## Alpha-2-Plasmin Inhibitor Deficiency
Genes: SERPINF2

## Dental Cyst
Genes: AKT1

## Poorly Differentiated Hepatocellular Carcinoma
Genes: CGA, MT-CO2, MNX1, PTGS2

